Organism: Homo sapiens
Source: Biocyc, Enrichment Map gene sets

Genes (3):
- ALOX12 (arachidonate 12-lipoxygenase, 12S type)
- ALOX15 (arachidonate 15-lipoxygenase)
- EPHX3 (epoxide hydrolase 3)

Pathway: maresin biosynthesis
Identifier: PWY-8356
